regulation of macroautophagy
Mus musculus, Gene Ontology annotations

Any process that modulates the frequency, rate or extent of macroautophagy.

Identifier: GO:0016241
Synonyms: regulation of starvation-induced autophagy
Parent terms: is a regulation of autophagy
Regulates: regulates macroautophagy
Child terms with annotated genes: positive regulation of macroautophagy (104); negative regulation of macroautophagy (38); regulation of reticulophagy (3); regulation of autophagosome maturation (18); regulation of mitophagy (47); regulation of xenophagy (12); regulation of lipophagy (5); regulation of aggrephagy (8)
Aspect: biological process
Evidence codes: IBA biological aspect of ancestor; IDA direct assay; IEA electronic annotation; ISO sequence orthology; ISS sequence or structural similarity

Genes annotated directly (7):
- Prkaa2 (protein kinase, AMP-activated, alpha 2 catalytic subunit): involved in, IDA PMID:23332761
- Gba1 (glucosylceramidase beta 1): involved in, IEA
- Ulk1 (unc-51 like kinase 1): involved in, ISO
- Tsc2 (TSC complex subunit 2): involved in, IEA
- Ubqln2 (ubiquilin 2): involved in, ISS; IBA; IEA; ISO
- Ubqln1 (ubiquilin 1): involved in, IBA
- Psmd14 (proteasome (prosome, macropain) 26S subunit, non-ATPase, 14): involved in, ISS; IEA; ISO

Genes annotated directly: involved in, IEA; ISO (8):
Atg14 Atp13a2 Atp6v0a1 Becn1 Fez1 Hdac6 Pik3c3 Pik3r4

Further genes annotated to more specific terms (141):
- Cers1 (ceramide synthase 1)
- Oma1 (OMA1 zinc metallopeptidase)
- Mtm1 (X-linked myotubular myopathy gene 1)
- Pptc7 (PTC7 protein phosphatase homolog)
- Trim32 (tripartite motif-containing 32)
- Sptlc1 (serine palmitoyltransferase, long chain base subunit 1)
- Huwe1 (HECT, UBA and WWE domain containing 1)
- Ambra1 (autophagy/beclin 1 regulator 1)
- Adcy10 (adenylate cyclase 10)
- Atg5 (autophagy related 5)
- Hk2 (hexokinase 2)
- Dele1 (DAP3 binding cell death enhancer 1)
- Mapk3 (mitogen-activated protein kinase 3)
- Sesn2 (sestrin 2)
- Larp1 (La ribonucleoprotein 1, translational regulator)
- Scoc (short coiled-coil protein)
- Mul1 (mitochondrial ubiquitin ligase activator of NFKB 1)
- Npc1 (NPC intracellular cholesterol transporter 1)
- Pip4k2b (phosphatidylinositol-5-phosphate 4-kinase, type II, beta)
- Pink1 (PTEN induced putative kinase 1)
- Fbxo7 (F-box protein 7)
- Phf23 (PHD finger protein 23)
- Ehmt2 (euchromatic histone lysine N-methyltransferase 2)
- Cln3 (CLN3 lysosomal/endosomal transmembrane protein, battenin)
- Trim13 (tripartite motif-containing 13)
- Cdc37 (cell division cycle 37)
- Rnf31 (ring finger protein 31)
- Parl (presenilin associated, rhomboid-like)
- Atp5if1 (ATP synthase inhibitory factor subunit 1)
- Nod2 (nucleotide-binding oligomerization domain containing 2)
- Snx30 (sorting nexin family member 30)
- Gsk3a (glycogen synthase kinase 3 alpha)
- Dnm1l (dynamin 1-like)
- Vps13d (vacuolar protein sorting 13D)
- Sesn1 (sestrin 1)
- Il4 (interleukin 4)
- Sirt1 (sirtuin 1)
- Rnf41 (ring finger protein 41)
- Moap1 (modulator of apoptosis 1)
- Hspb8 (heat shock protein family B (small) member 8)
- Tigar (Trp53 induced glycolysis regulatory phosphatase)
- Tspo (translocator protein)
- Cttn (cortactin)
- Stub1 (STIP1 homology and U-Box containing protein 1)
- Hif1a (hypoxia inducible factor 1, alpha subunit)
- Gnai3 (G protein subunit alpha i3)
- Vps13c (vacuolar protein sorting 13C)
- Rab12 (RAB12, member RAS oncogene family)
- Fkbp8 (FK506 binding protein 8)
- Sptlc2 (serine palmitoyltransferase, long chain base subunit 2)
- Lrsam1 (leucine rich repeat and sterile alpha motif containing 1)
- Atg12 (autophagy related 12)
- Sec22b (SEC22 homolog B, vesicle trafficking protein)
- Tsc1 (TSC complex subunit 1)
- Eif2ak1 (eukaryotic translation initiation factor 2 alpha kinase 1)
- Adrb2 (adrenergic receptor, beta 2)
- Pip4k2c (phosphatidylinositol-5-phosphate 4-kinase, type II, gamma)
- Htra2 (HtrA serine peptidase 2)
- Irgm1 (immunity-related GTPase family M member 1)
- Vdac1 (voltage-dependent anion channel 1)
- Gpsm1 (G-protein signalling modulator 1 (AGS3-like, C. elegans))
- C9orf72 (C9orf72, member of C9orf72-SMCR8 complex)
- Fez2 (fasciculation and elongation protein zeta 2)
- Rab3gap2 (RAB3 GTPase activating protein subunit 2)
- Lypla1 (lysophospholipase 1)
- Zdhhc19 (zinc finger, DHHC domain containing 19)
- Epm2a (epilepsy, progressive myoclonic epilepsy, type 2 gene alpha)
- Bnip3l (BCL2/adenovirus E1B interacting protein 3-like)
- Ufl1 (UFM1 specific ligase 1)
- Smcr8 (Smith-Magenis syndrome chromosome region, candidate 8 homolog (human))
- Igtp (interferon gamma induced GTPase)
- Ube2a (ubiquitin-conjugating enzyme E2A)
- Csnk2a1 (casein kinase 2, alpha 1 polypeptide)
- Snx7 (sorting nexin 7)
- Usp36 (ubiquitin specific peptidase 36)
- Tom1 (target of myb1 trafficking protein)
- Slc25a4 (solute carrier family 25 (mitochondrial carrier, adenine nucleotide translocator), member 4)
- Tbk1 (TANK-binding kinase 1)
- Wipi1 (WD repeat domain, phosphoinositide interacting 1)
- Elapor1 (endosome-lysosome associated apoptosis and autophagy regulator 1)
- Bnip3 (BCL2/adenovirus E1B interacting protein 3)
- Tomm7 (translocase of outer mitochondrial membrane 7)
- Wac (WW domain containing adaptor with coiled-coil)
- Optn (optineurin)
- Cdk5rap3 (CDK5 regulatory subunit associated protein 3)
- Atg7 (autophagy related 7)
- Dcn (decorin)
- Sesn3 (sestrin 3)
- Ripk2 (receptor (TNFRSF)-interacting serine-threonine kinase 2)
- Tbc1d25 (TBC1 domain family, member 25)
- Egfr (epidermal growth factor receptor)
- Slc25a5 (solute carrier family 25 (mitochondrial carrier, adenine nucleotide translocator), member 5)
- Usp33 (ubiquitin specific peptidase 33)
- Kdr (kinase insert domain protein receptor)
- Snx18 (sorting nexin 18)
- Bag3 (BCL2-associated athanogene 3)
- Fbxl4 (F-box and leucine-rich repeat protein 4)
- Sting1 (stimulator of interferon response cGAMP interactor 1)
- Hmox1 (heme oxygenase 1)
- Snx4 (sorting nexin 4)
- Rab3gap1 (RAB3 GTPase activating protein subunit 1)
- Fyco1 (FYVE and coiled-coil domain containing 1)
- Irgm2 (immunity-related GTPase family M member 2)
- Mtor (mechanistic target of rapamycin kinase)
- Tlr2 (toll-like receptor 2)
- Rufy4 (RUN and FYVE domain containing 4)
- Qsox1 (quiescin Q6 sulfhydryl oxidase 1)
- Wdr45 (WD repeat domain 45)
- Supt5 (suppressor of Ty 5, DSIF elongation factor subunit)
- Nod1 (nucleotide-binding oligomerization domain containing 1)
- Rubcn (RUN domain and cysteine-rich domain containing, Beclin 1-interacting protein)
- Pip4k2a (phosphatidylinositol-5-phosphate 4-kinase, type II, alpha)
- Trp53 (transformation related protein 53)
- Map3k7 (mitogen-activated protein kinase kinase kinase 7)
- Htt (huntingtin)
- Ikbkg (inhibitor of kappaB kinase gamma)
- Prkn (parkin RBR E3 ubiquitin protein ligase)
- Pafah1b2 (platelet-activating factor acetylhydrolase, isoform 1b, subunit 2)
- Sh3glb1 (SH3-domain GRB2-like B1 (endophilin))
- Kat5 (K(lysine) acetyltransferase 5)
- Tmem39a (transmembrane protein 39a)
- Lzts1 (leucine zipper, putative tumor suppressor 1)
- Tecpr1 (tectonin beta-propeller repeat containing 1)
- Srebf1 (sterol regulatory element binding transcription factor 1)
- Wdr24 (WD repeat domain 24)
- Lrrk2 (leucine-rich repeat kinase 2)
- Poldip2 (polymerase (DNA-directed), delta interacting protein 2)
- Nrbp2 (nuclear receptor binding protein 2)
- Nupr1 (nuclear protein transcription regulator 1)
- Atm (ataxia telangiectasia mutated)
- Ubqln4 (ubiquilin 4)
- Clec16a (C-type lectin domain family 16, member A)
- Fbxw7 (F-box and WD-40 domain protein 7)
- Scfd1 (Sec1 family domain containing 1)
- Ralb (Ras like proto-oncogene B)
- Pim2 (Pim2, proto-oncogene, serine/threonine kinase)
- Chek2 (checkpoint kinase 2)
- Calcoco2 (calcium binding and coiled-coil domain 2)
- Usp30 (ubiquitin specific peptidase 30)
- Ddrgk1 (DDRGK domain containing 1)
- Atg2a (autophagy related 2A)
